Organism: Homo sapiens
Source: Enrichr library Rummagene signatures
Set type: gene sets mined from supplementary tables of open-access papers
Resource: https://rummagene.com/

Labelled down (11):
- TMX1 (thioredoxin related transmembrane protein 1)
- LSM5 (LSM5 homolog, U6 small nuclear RNA and mRNA degradation associated)
- PARP12 (poly(ADP-ribose) polymerase family member 12)
- FZD7 (frizzled class receptor 7)
- PMM2 (phosphomannomutase 2)
- TCIRG1 (T cell immune regulator 1, ATPase H+ transporting V0 subunit a3)
- TRIML2 (tripartite motif family like 2)
- SMS (spermine synthase)
- HACL1 (2-hydroxyacyl-CoA lyase 1)
- ANO10 (anoctamin 10)
- WEE1 (WEE1 G2 checkpoint kinase)

Set: PMC3145766-pone.0022856.s007.xlsx-Down-reg-overrep-bp-BINGO-Unnamed 38
Study: PMC3145766
